EARS2
Homo sapiens, miEAA, miRTarBase mature

microRNAs (8):
- hsa-miR-331-3p
- hsa-miR-17-5p
- hsa-miR-92b-3p
- hsa-miR-32-5p
- hsa-miR-92a-3p
- hsa-miR-320a-3p
- hsa-miR-16-5p
- hsa-miR-218-5p
